Autosomal recessive hypophosphatemic rickets
Homo sapiens, Orphanet rare diseases and associated genes

A rare, autosomal recessive renal phosphate-wasting disorder characterized by childhood-onset hypophosphatemia that clinically manifests with rickets and/or osteomalacia, slow growth/short stature, bone pain and skeletal deformities. Additional findings may include fatigue, muscle weakness and repeated bone fractures.

Identifier: ORPHA:289176
Parent terms: is a Hypophosphatemic rickets

Associated genes (2):
- ENPP1 (ectonucleotide pyrophosphatase/phosphodiesterase 1): disease-causing germline mutation(s)
- DMP1 (dentin matrix acidic phosphoprotein 1): disease-causing germline mutation(s)
